# Fnr-2 iModulon

Organism: Escherichia coli K-12 MG1655
Source: iModulonDB, dataset precise815
Method: independent component analysis of an RNA expression compendium
Expression variance explained: 1.82%

Member genes:
- yaaJ (b0007): putative transporter YaaJ [Amino acid transport and metabolism]
- iprA (b0375): putative DNA-binding transcriptional regulator IprA [Transcription]
- ylcI (b4589): DLP12 prophage; DUF3950 domain-containing protein YlcI [Function unknown]
- dcuC (b0621): anaerobic C4-dicarboxylate transporter DcuC [Inorganic ion transport and metabolism]
- abrB (b0715): putative regulator [Function unknown]
- bssR (b0836): regulator of biofilm formation [Function unknown]
- yliI (b0837): aldose sugar dehydrogenase YliI [Carbohydrate transport and metabolism]
- hcr (b0872): NADH oxidoreductase [Energy production and conversion]
- hcp (b0873): protein S-nitrosylase [Energy production and conversion]
- dmsA (b0894): dimethyl sulfoxide reductase subunit A [Energy production and conversion]
- ycbJ (b0919): putative phosphotransferase YcbJ [Function unknown]
- yccM (b0992): putative 4Fe-4S membrane protein [Energy production and conversion]
- wrbA (b1004): NAD(P)H:quinone oxidoreductase [Function unknown]
- ycfP (b1108): UPF0227 protein YcfP [Function unknown]
- narG (b1224): nitrate reductase A subunit alpha [Energy production and conversion]
- fnr (b1334): DNA-binding transcriptional dual regulator FNR [Transcription]
- uspF (b1376): nucleotide binding filament protein [Signal transduction mechanisms]
- ydfZ (b1541): putative selenoprotein YdfZ [Function unknown]
- ynfE (b1587): putative selenate reductase YnfE [Energy production and conversion]
- ynfK (b1593): putative dethiobiotin synthetase [Coenzyme transport and metabolism]
- tqsA (b1601): autoinducer 2 exporter [Signal transduction mechanisms]
- blr (b4409): beta-lactam resistance protein
- cnu (b1625): H-NS- and StpA-binding protein [Transcription]
- ydhY (b1674): putative 4Fe-4S ferredoxin-type protein [Energy production and conversion]
- ydjX (b1750): DedA family protein YdjX [Function unknown]
- yeiQ (b2172): putative dehydrogenase, NAD-dependent [Carbohydrate transport and metabolism]
- yejG (b2181): protein YejG [Function unknown]
- ccmA (b2201): heme trafficking system ATP-binding protein [Post-translational modification, protein turnover,and chaperones]
- napC (b2202): periplasmic nitrate reductase cytochrome c protein [Energy production and conversion]
- glpA (b2241): anaerobic glycerol-3-phosphate dehydrogenase subunit A [Energy production and conversion]
- yfbS (b2292): putative transporter YfbS [Inorganic ion transport and metabolism]
- yfcC (b2298): putative transporter YfcC [Function unknown]
- yfcZ (b2343): DUF406 domain-containing protein YfcZ [Function unknown]
- aegA (b2468): putative oxidoreductase Fe-S subunit AegA [Energy production and conversion]
- grcA (b2579): stress-induced alternate pyruvate formate-lyase subunit [Function unknown]
- srlR (b2707): DNA-binding transcriptional repressor SrlR [Transcription]
- hypA (b2726): hydrogenase 3 nickel incorporation protein HypA [Function unknown]
- hypB (b2727): hydrogenase isoenzymes nickel incorporation protein HypB [Transcription]
- hypC (b2728): hydrogenase 3 maturation protein HypC [Post-translational modification, protein turnover,and chaperones]
- hypD (b2729): Fe-(CN)2CO cofactor assembly scaffold protein HypD [Post-translational modification, protein turnover,and chaperones]
- mocA (b2877): molybdenum cofactor cytidylyltransferase [Function unknown]
- ansB (b2957): L-asparaginase 2 [Amino acid transport and metabolism]
- yqgA (b2966): DUF554 domain-containing protein YqgA [Function unknown]
- hybO (b2997): hydrogenase 2 small subunit [Energy production and conversion]
- exbB (b3006): Ton complex subunit ExbB [Intracellular trafficking, secretion, and vesicular transport]
- yqiD (b4756): protein YqiD [Function unknown]
- ttdR (b3060): DNA-binding transcriptional activator Dan [Transcription]
- yhbS (b3156): putative acyltransferase with acyl-CoA N-acyltransferase domain [Function unknown]
- yhbT (b3157): SCP2 domain-containing protein YhbT [Lipid transport and metabolism]
- yhbU (b3158): putative peptidase YhbU [Post-translational modification, protein turnover,and chaperones]
- yhcC (b3211): radical SAM family oxidoreductase YhcC [Function unknown]
- feoA (b3408): ferrous iron transport protein A [Inorganic ion transport and metabolism]
- feoB (b3409): Fe(2(+)) transporter FeoB [Inorganic ion transport and metabolism]
- gadE (b3512): DNA-binding transcriptional activator GadE [Transcription]
- ysaA (b3573): putative electron transport protein YsaA [Energy production and conversion]
- ravA (b3746): regulatory ATPase RavA [Function unknown]
- yieP (b3755): putative transcriptional regulator YieP [Transcription]
- gldA (b3945): L-1,2-propanediol dehydrogenase/glycerol dehydrogenase [Energy production and conversion]
- fumB (b4122): fumarase B [Energy production and conversion]
- dcuB (b4123): anaerobic C4-dicarboxylate transporter DcuB [Function unknown]
- ghoS (b4128): antitoxin of the GhoTS toxin-antitoxin system
- ghoT (b4559): toxin of the GhoTS toxin-antitoxin system [Function unknown]
- aspA (b4139): aspartate ammonia-lyase [Amino acid transport and metabolism]
- frdA (b4154): fumarate reductase flavoprotein subunit [Energy production and conversion]
- mdtM (b4337): multidrug efflux pump/bile salt:H(+) antiporter/Na(+):H(+) antiporter/K(+):H(+) antiporter [Inorganic ion transport and metabolism]
- yjjP (b4364): putative succinate exporter YjjP [Function unknown]
- yjjI (b4380): DUF3029 domain-containing protein YjjI [Nucleotide transport and metabolism]

Regulator: Fnr
Category: Anaerobiosis
Overlap with the known regulon: precision 22%, recall 15%
